# GOBP_REGULATION_OF_IMMATURE_T_CELL_PROLIFERATION

Organism: Homo sapiens
Source: MSigDB 2026.2.Hs, GO biological process

regulation of immature T cell proliferation

Members (9):
BMI1, BMP4, CDKN2A, GNRH1, IHH, IL1A, IL1B, SHH, TMEM131L

Exact source: GO:0033083
